regulation of smooth muscle cell differentiation
Homo sapiens, Harmonizome dataset GO Biological Process Annotations 2015

Any process that modulates the frequency, rate or extent of smooth muscle cell differentiation. (Gene Ontology, GO_0051150)

Link: http://amigo.geneontology.org/amigo/term/GO:0051150
Set type: biological process

Genes (16):
- MYOCD (myocardin)
- SHH (sonic hedgehog signaling molecule)
- SRF (serum response factor)
- FOXF1 (forkhead box F1)
- TSHZ3 (teashirt zinc finger homeobox 3)
- EREG (epiregulin)
- PRDM6 (PR/SET domain 6)
- PIAS1 (protein inhibitor of activated STAT 1)
- BMP4 (bone morphogenetic protein 4)
- TGFB1 (transforming growth factor beta 1)
- MED28 (mediator complex subunit 28)
- HEY2 (hes related family bHLH transcription factor with YRPW motif 2)
- FGFR2 (fibroblast growth factor receptor 2)
- ANKRD17 (ankyrin repeat domain 17)
- ZEB1 (zinc finger E-box binding homeobox 1)
- FOXO4 (forkhead box O4)
